# Usp22

Organism: Mus musculus
Source: miEAA, miRTarBase mature

microRNAs (8):
mmu-let-7b-5p mmu-miR-15a-5p mmu-miR-1896 mmu-miR-26a-5p mmu-miR-326-3p mmu-miR-330-5p mmu-miR-692 mmu-miR-7b-5p
